RASD1 (Homo sapiens): relations recorded in curated interaction databases

RASD1 interacts with ABI2 (IntAct/BioGRID) [PMID 32296183]; APP (IntAct) [PMID 32814053]; BHLHE41 (BioGRID) [PMID 23555304]; CCDC57 (IntAct/BioGRID) [PMID 32296183]; CDR2L (IntAct/BioGRID) [PMID 32296183]; CYSRT1 (IntAct/BioGRID) [PMID 32296183]; EXOSC8 (IntAct/BioGRID) [PMID 32296183]; GNAI1 (BioGRID/HPRD) [PMID 10840027]; GNAI2 (HPRD) [PMID 10471929]; GNB1 (BioGRID/HPRD) [PMID 16225846]; HNRNPK (IntAct/BioGRID) [PMID 25416956, 32296183]; HNRNPR (IntAct/BioGRID) [PMID 32296183]; KHDRBS3 (IntAct/BioGRID) [PMID 32296183]; KRT34 (IntAct/BioGRID) [PMID 32296183]; KRTAP1-3 (IntAct/BioGRID) [PMID 32296183]; KRTAP10-8 (IntAct/BioGRID) [PMID 32296183]; KRTAP10-9 (IntAct/BioGRID) [PMID 32296183]; KRTAP26-1 (IntAct/BioGRID) [PMID 32296183]; KRTAP5-9 (IntAct/BioGRID) [PMID 32296183]; KRTAP6-2 (IntAct/BioGRID) [PMID 32296183]; KRTAP6-3 (BioGRID) [PMID 32296183]; MATR3 (IntAct/BioGRID) [PMID 25416956, 32296183]; MDFI (IntAct/BioGRID) [PMID 32296183]; MKRN3 (IntAct/BioGRID) [PMID 32296183]; MTUS2 (IntAct/BioGRID) [PMID 32296183].
RASD1 interacts with NBPF19 (BioGRID) [PMID 32296183]; NOS1 (BioGRID/HPRD) [PMID 11086993]; NOS1AP (BioGRID/HPRD) [PMID 11086993]; NOTCH2NLA (BioGRID) [PMID 32296183]; NOTCH2NLC (IntAct) [PMID 32296183]; NR2F6 (IntAct/BioGRID) [PMID 21247419]; PLSCR1 (IntAct/BioGRID/HPRD) [PMID 16189514]; PRDM5 (IntAct/BioGRID) [PMID 32296183]; PTPN21 (IntAct/BioGRID) [PMID 32296183]; RASAL3 (IntAct/BioGRID) [PMID 32296183]; RBMY1A1 (IntAct/BioGRID) [PMID 32296183]; RBMY1F (IntAct/BioGRID) [PMID 25416956, 32296183]; RBMY1J (IntAct/BioGRID) [PMID 25416956, 32296183]; TRIM37 (IntAct/BioGRID) [PMID 25416956]; UBR1 (BioGRID) [PMID 33961781]; WWP2 (IntAct/BioGRID) [PMID 32296183].